# developmental and epileptic encephalopathy 107

Organism: Caenorhabditis elegans
Source: Alliance of Genome Resources disease annotations
Evidence codes: IEA electronic annotation

A developmental and epileptic encephalopathy characterized by onset of seizures in the first months of life, severe global developmental delay, profound intellectual disability, progressive microcephaly, and hypotonia that has material basis in homozygous mutation in the NAPB gene on chromosome 20p11.

Associated genes (1):
- snap-1 (Alpha-soluble NSF attachment protein;C2H2-type domain-containing protein): implicated via orthology, IEA based on NAPB (Hsa)

Identifier: DOID:0070393
Synonyms: DEE107; early infantile epileptic encephalopathy 107; NAPB-RELATED CONDITION
Parent terms: is a autosomal recessive disease; is a developmental and epileptic encephalopathy
